L-gulonate 3-dehydrogenase activity
Gallus gallus, Gene Ontology annotations

Catalysis of the reaction: L-gulonate + NAD+ = 3-dehydro-L-gulonate + H+ + NADH.

Identifier: GO:0050104
Parent terms: is a oxidoreductase activity, acting on the CH-OH group of donors, NAD or NADP as acceptor
Aspect: molecular function
Evidence codes: IEA electronic annotation

Genes annotated directly (1):
- CRYL1 (crystallin lambda 1): enables, IEA
